GO term: protein localization to meiotic spindle pole body
Species: Candidozyma auris
Database: Gene Ontology annotations
Description: A process in which a protein is transported to, or maintained in, a location within a meiotic spindle pole body.
Identifier: GO:1902441
Synonyms: protein localisation in meiotic spindle pole body; protein localisation to meiotic spindle pole body; protein localization in meiotic spindle pole body; protein location to meiotic spindle pole body
Parent terms: is a protein localization to spindle pole body; part of meiotic spindle pole body organization
Aspect: biological process
Evidence codes: IEA electronic annotation

Genes annotated directly (2):
- B9J08_002876: acts upstream of or within, IEA
- B9J08_002223: acts upstream of or within, IEA
